Organism: Mus musculus (genes given as human orthologs)
Source: Harmonizome dataset Allen Brain Atlas Adult Mouse Brain Tissue Gene Expression Profiles
Set type: tissue
Association: gene-tissue associations by differential expression of gene across tissues
Measurement: gene expression by in situ hybridization

High expression (529):
SLC19A3, HK1, TPH2, EVA1C, HDAC6, KIDINS220, CDYL2, CTHRC1, FANCL, SLC6A4, CCT4, RTRAF, TTC12, FH, USP34, CNTN1, SNAP47, CCL28, GAP43, MCEMP1, P4HTM, HPRT1, DTNA, SLC22A3, DNAH14,
DRC11, ZW10, RIMKLB, TECR, IRX4, SPAG4, UMOD, HPS1, SBK3, DLL1, KCNK7, MAOB, RNF166, CLCN5, SPG7, SHMT2, ABAT, NCAM1, NME1, TIMM17B, RHBDD1, PSMA6, SCRIB, MASTL, SPAG16,
USP9X, HS6ST2, CNTNAP3, HCAR2, SLC10A4, PGRMC2, ZBTB2, SH3GLB2, GIP, LRRC43, FGD5, LRPAP1, PSME1, GPC5, HDAC3, VIT, COLGALT1, PTBP2, FBXO3, PTOV1, HSPE1, GCH1, IER3IP1, PCDHAC1, ATG12,
ERO1A, PCDHAC2, MAST1, AGR3, ISM1, SLC7A1, CARMIL3, TRAPPC11, ESR2, C19orf44, HAUS4, GAB2, GREM2, HSF5, UCN, GP1BB, SPAG6, PANK4, CLPS, SERGEF, BACE1, PLEKHG4, SLC39A7, HCRTR1, DYNLT4,
CUL4B, DRG1, HTR1A, ITPR2, DGKA, SLC16A5, ATAD3A, LAMP3, SAXO4, MYBPH, SLC17A8, IDUA, CLPP, STON2, CHPF2, AMN1, FDFT1, CAPSL, PCM1, NLRC4, RPL8, UQCRFS1, MRPL35, GIGYF1, MXD1,
CDS2, OR8I2, CBLN4, RABAC1, PRKCQ, BEND7, RPL37A, SLC10A2, TSR2, GNPDA1, RCAN3, SNRPD3, AS3MT, SH2D7, LAX1, PRMT2, NFKBIL1, TMEM212, CSTA, OR2B11, FAM149A, EN1, YARS2, RPL5, ZFC3H1,
PANX1, DLEC1, KRTDAP, CDHR2, TMEM33, NBR1, RPS17, SOD1, WNT5A, UBAP2, PHKG2, FAM193A, ANKRD6, RAPH1, TULP3, CRAT, CPA5, GRIP2, HERC2, LRRC46, CSPP1, ACACA, FAM8A1, ARHGAP12, PCDH11X,
STARD13, USP14, VWA5B1, MTERF3, GUCY2F, RAB34, MIS18BP1, CACNA1S, RALYL, GATAD1, RGS2, ZNF773, SUSD2, MAN2B2, TGFBR2, PSMB2, MEPE, RPL23, SCOC, SLC35E3, TAS2R42, DDC, PRR9, ARHGEF11, SCAMP5,
CGREF1, TTLL8, IFT46, PCSK7, MVK, LRRC47, MCRIP1, EXOC4, CYP51A1, VPS33B, MAOA, SLC25A27, GOT1L1, LSR, LCTL, FAM184A, CMTM2, CCT5, SLC22A23, RPS6, PAFAH1B3, DGKQ, MAP3K2, ORMDL2, PSME2,
MAK, SLC6A2, ERAP1, PON3, SEC24A, PSMG1, AMIGO2, SPATA24, DNAI3, GRAP, MVD, KLHL22, SNX6, BBX, ZNF559-ZNF177, RRAGB, MIP, OPN4, RNF170, METTL27, TMEM175, TSPAN6, SEC23A, NAT8B, NOP10,
RAD9A, FCHSD1, CFAP44, MOSPD2, SLC71A1, PTDSS1, TNS1, GAB3, TCAF1, AP3S2, EXOC5, TTLL9, BIRC6, CRIP3, ATP5MC1, NAP1L5, PGM1, CRYBA2, MAPK15, NAV1, C20orf96, CD36, CFAP43, MAEA, PRKRA,
CCDC78, ANTKMT, UBXN7, IQCF1, HSPBAP1, PGAP1, PTPN11, AK7, KIF3A, NTN3, GYG1, TAAR5, RDH10, FTO, RUNX1, HM13, OPRL1, SLC35G2, SLC17A4, ANKRD24, SMIM5, ROPN1L, NOP56, HIGD1A, SRP19,
ZBTB4, RIT2, ACTR10, COMTD1, NCCRP1, NUBP2, ATP6V1G1, ATG2B, IFNA4, TRAM1L1, VPS26C, CASTOR2, ASAH1, STK33, ALG14, TUBB3, TEKT1, MICOS10, LNPEP, RPS8, SLC5A7, USP7, POGLUT1, GFRA3, BCL9,
EMP2, ADH4, STX3, ZNF641, HEBP2, COPS6, COL4A2, CTBP2, MEIG1, MAGEB5, DNAJC12, TRMT112, POU2AF3, CFAP100, TNFSF13, SGPL1, JMJD4, ASCC1, XRCC3, LRRC41, PELO, IRX1, BSDC1, TMX3, MDM4,
LRRC36, UBA2, RAC3, NOP58, SLC22A17, DCPS, ZFHX4, CXCL2, RPRD1A, DENND3, PTGR2, RPS10, CUL9, SLC30A4, MAPT, BLTP1, SLC36A1, ADAMTS10, KXD1, PSMC2, CREBRF, SNX33, PNN, FRMD4A, ABCC4,
LONRF3, HYOU1, AIDA, TPRG1L, PYGO1, CHD6, SOX15, FHIT, SPATA18, HSD17B12, BCAM, NEIL1, ZNF639, TMEM126B, PTCHD1, UCK1, PAX5, CDK10, CA9, ZDBF2, TMEM114, SLC18A2, LHX4, DECR2, MCCC1,
LTAP1, NDUFA2, EBF3, GRINA, ZNF799, SPOPL, GATA3, PCDH10, RUFY2, FBXL13, CLK3, MANSC4, NSUN3, SLIT2, ITGAD, C4orf46, OR13C8, TRA2B, CHAF1B, VDAC1, NFE2L1, WIPI2, PGD, SMYD3, CUBN,
NOL7, PDGFRL, AMPD2, PAQR6, G6PC3, GPALPP1, COPS3, MSTO1, SORCS1, PEG3, SOX9, ACLY, SPCS2, ODAD2, OIP5, APEH, DNAAF3, KLHDC2, BPNT1, ARMC2, SNX14, RBM14, CTTN, GABPA, PPP1R3D,
SPTSSA, SEPTIN3, LMF1, CMA1, PMVK, CASP8, IDH1, RFLNB, CHURC1, GPR63, ADAMTS5, ADH5, MTPAP, RPL30, FAN1, PYROXD2, EIF4EBP3, RAB9B, ARHGAP28, CD46, PTGER3, MIA, TRAP1, HTR1B, GALNT2,
SLCO3A1, SLC71A2, TCHHL1, SNRPD1, PBLD, CFAP36, WWP2, CCER1, WNT16, TPD52, SDAD1, FEM1B, CACNA2D2, AURKA, FLT3LG, IFT81, POLR1C, COPRS, ZNF692, RNF34, EGFLAM, PALS2, OR52D1, NMNAT2, CHCHD1,
C16orf46, TMX1, SFXN4, TRMT10B, MTHFD2L, RCAN2, FSIP1, DAPK3, KLF11, ANGPTL7, PRKAR2A, KAT2A, NUDT11, ZNF786, CXCR4, AP3B1, S100A10, CITED1, SLC4A3, PQBP1, CDHR4, CRLS1, RAB20, SIRAL2, CCT3,
PTCHD4, GNG5, RPS26, GPR75

Low expression (370):
ORC5 FBP1 F10 ALPI APOF NIPAL1 SERPINA10 CDKL3 PLXND1 SP6 IL31RA EIF4EBP2 STPG3 SULT1B1 SPMIP10 KLF10 HBP1 RADX PTBP3 HEYL TLR6 YIPF7 DAB2 PRSS23 COXFA4L3
RBM20 ABHD16B USP1 SH3BP1 UGT2A3 MTMR2 SDS INF2 PHKG1 BLVRB CETN1 PHF21A DCTPP1 PARP14 TSLIG3A FBXO6 INSRR GYPC C8orf33 SOST ICAM2 ALOX5AP SEC14L3 KRT36 TNFSF4
NUDT13 CLBA1 PDZK1 ANKAR F2 CDC20 SOCS6 NANP ELOVL4 TSSK2 GCC2 RGS19 NAB2 SFTPA1 TSSK3 NMI SLC4A11 TAL2 RALY IGF2BP2 ITPRID1 MTX1 DNASE2B OXGR1 ARID3A
FAF1 MGME1 MEF2D IL17RD GDPGP1 HERC6 MRGPRX2 ATF7IP2 EIF2AK1 TRDMT1 GUCA2A ITK POP1 RGR LUM MET PTGDR2 PPP1R3G ZNF627 MCUR1 ART1 FNDC7 ELOVL3 PARP9 CERS6
SYNJ2 DNAAF19 PKHD1 NOAZFP CCDC148 HYAL3 ARPP19 TXLNB UBE2W LYRM2 NPL ZBTB10 ZCCHC24 TRIB2 KRT23 MDFIC CPLANE2 CCDC12 RIBC1 SLFN12L STRA6 ORC1 GPX6 SIGLECL1 MAP7
TRIM54 HIP1 LOC100129520 C1orf53 EEFSEC AMBRA1 SERPINA6 ANTXRL NXNL2 MPG SCGB1A1 PABPC1 YIPF4 PAPOLB ZWILCH REEP4 IL24 CD5 KBTBD11 HSD3B1 OR4K1 HLF PTGR1 CEP95 GFM2
TBX19 ESRP2 CLPSL2 GBGT1 REEP6 TCL1A CD96 LIMD2 DCBLD1 MATN2 PLCH2 ARC GKN1 CCDC14 IL1A CEP290 CYSLTR2 NOL11 REM2 SLC25A45 FTSJ1 SULT2B1 RCN3 HOXB9 LDLRAP1
CLHC1 JMJD8 CFD FSCN3 FADD ITIH2 TMEM267 ARHGAP15 TMEM220 IGF2BP1 INTS7 POU4F2 GTSF1L ESS2 KNG1 OBSCN FGFR1OP2 MMP23B THAP11 MTA2 BLM PROS1 SIX6 CYP4A22 CSRNP2
NMRK1 OR11A1 SYNGR4 RABGEF1 OR13G1 VNN1 SSH1 H1-2 ARHGAP10 CRYZ YOD1 LENEP FYB2 RSPH6A SIGLEC10 GCAT MZT1 AADAC DNAJB11 EXO5 DVL2 MAD2L2 FZD1 ATP6V1B1 ECM2
RPS6KB2 SLC9A1 MAB21L3 ZBTB37 PHYHIP KRCC1 GPHB5 TMA16 TMEM120A CWC27 XRCC6 GLIS1 DMRT1 C9orf152 HHIPL1 TMEM253 ARHGAP30 KERA CYB5R2 HSD3B2 FAM151B CNKSR1 MRPS21 APPBP2 WDR62
LKAAEAR1 EIF2AK3 TCAP NAIF1 GBP4 MATN4 THBS1 SPATA19 LDB2 PPP1R26 GPT FCMR A1CF TOX3 ISX FAM171A2 RNASEH2B FBXL20 CLIP4 DELE1 COX7A1 FMO2 BET1L GDNF SYT5
CIMIP6 FGL2 MYO1A BHLHA15 SLC16A10 MAIP1 SMIM3 MCEE PRKD3 ZNF32 MED26 VPS37C EEPD1 LECT2 GET3 VCPIP1 CD302 CTSW CLDN18 TNPO3 MBNL2 HAUS7 BTBD6 EFNA3 CCN2
CCL21 SORBS2 PITX3 BRIX1 AP3S1 LYG1 INPP5D ERCC4 DUOXA2 TMEM121B POLA1 NPAS4 LARP4B MRC2 IGSF21 CTDNEP1 PODN NCOA2 C11orf24 CYP3A5 FANCE ZNF436 FHL2 PPP1R3C SLC39A8
PIGQ RASEF TDRD3 B4GALT2 FXYD5 LHX2 TMEM38B TOR1B AADAT CCL22 SMIM24 ATP23 CCR5 ASB10 RPA3 P2RY12 RFX2 SLC35G6 SUGT1 TSSK4 PHTF2 FRZB TGM1 MS4A1 NOC2L
ASIC5 ADRB2 ABCA4 EIF3B MUCL3 C9orf78 MTIF3 IQCE RIN2 DAZ2 RAB40B GSG1L PRKAB1 POMK FAHD1 PXK MYH3 PFN3 DPPA5 LXN

Gene list: intermediate isthmic part of the dorsal raphe nucleus
